Organism: Caenorhabditis elegans
Source: Alliance of Genome Resources curated wild-type expression

Genes expressed here (3):
- egl-18 (Putative transcription factor egl-18): (Nematoda Life Stage, in situ reporter) PMID:11532911
- elt-6 (Transcription factor elt-6): (Nematoda Life Stage, in situ reporter) PMID:11532911
- ten-1 (EGF-like domain-containing protein;Teneurin-1;Tox-GHH domain-containing protein): (Nematoda Life Stage, in situ reporter) PMID:15936327

Structure: ABplpaaappa
embryonic cell
Identifier: WBbt:0006600
Parent terms: is a embryonic cell
